microRNA set: FKBP2
Species: Homo sapiens
Database: miEAA, miRTarBase mature

microRNAs (1):
hsa-miR-26b-5p
